Hypoplastic-absent sebaceous glands
Homo sapiens, Human Phenotype Ontology gene annotations

Identifier: HP:0007411
Parent terms: is a Aplasia/Hypoplasia of the skin

Genes with this phenotype in their diseases (1):
- EDA (ectodysplasin A): X-linked hypohidrotic ectodermal dysplasia (OMIM:305100)
